microRNA set: Metap1
Species: Mus musculus
Database: miEAA, NPInter mature

microRNAs (15):
- mmu-miR-17-3p
- mmu-miR-1948-3p
- mmu-miR-1968-5p
- mmu-miR-328-3p
- mmu-miR-330-3p
- mmu-miR-34a-5p
- mmu-miR-34b-3p
- mmu-miR-34c-3p
- mmu-miR-449a-5p
- mmu-miR-449b
- mmu-miR-449c-5p
- mmu-miR-546
- mmu-miR-680
- mmu-miR-763
- mmu-miR-878-3p
